# Semliki Forest virus E1 protein

Organism: Homo sapiens
Source: Enrichr library Virus-Host PPI P-HIPSTer 2020
Set type: human proteins that interact, or are predicted to interact, with a virus or viral protein
Resource: http://phipster.org/

Genes (14):
YWHAQ, SRC, STAT1, FN1, YWHAZ, VCAM1, STAT3, YWHAE, TP53, YWHAB, BRCA1, YWHAG, YWHAH, GRB2
